# nonenzymatic

Organism: Homo sapiens
Source: Harmonizome dataset GeneRIF Biological Term Annotations
Set type: biological term
Association: gene-biological term associations from literature-supported statements describing functions of genes
Measurement: association by literature curation

Genes (13):
LPL, ST14, APOBEC3G, HNRNPK, FAP, APOA1, ALB, BCO1, PRSS8, ITPKA, ALKBH2, NDRG2, MPG
